# MP_ABNORMAL_EPIDIDYMAL_FAT_PAD_WEIGHT

Organism: Mus musculus
Source: MSigDB 2026.2.Mm, Mammalian Phenotype Ontology

any anomaly in the weight of the encapsulated adipose tissue associated with the epididymis

Members (94):
Npy6r, C1qtnf2, Gpd2, Kbtbd2, Rapgef3, Atp6ap2, Bcat2, Kmt2b, Tlr5, Mtfmt, Bbs12, Plin2, Apol6, Npr3, Crbn, Itprid2, Nr2c2, Ghr, Ppa1, Npy1r, Pck1, Esr1, Atp5if1, Cspg4, Plekhn1,
Actb, Slc5a10, Sgms2, Gpr61, Ccdc92, Lncenc1, Plaat3, Or4m1, Kdm3a, Mstn, Vldlr, Rcan2, Angptl3, Acer1, Hif1an, Agtrap, Cebpb, Tlr4, Hdc, Arv1, Lpin1, Nr1h4, Pik3c2g, G0s2, Plin1,
Ncoa3, Npffr2, Thra, Ank2, Gnas, Phf2, Sertad2, Serpina3c, Mlxipl, Agt, Fhip2b, Serpina12, Apoe, Brd2, Slc27a5, Sirt7, Prmt7, Htr2c, Dok1, Ppp1r3g, Ptpn1, Ffar3, Rps6kb1, Dusp1, Fmo5,
Lipa, Pla2g1b, Selenov, Wdr13, Tnks, Prkab1, Ap1s2, Fabp2, Mapk8, Cyp4x1, Tbc1d4, Prlh, Osmr, Adig, Esrra, Lgals12, Ncor2, Acot13, Maf1

Exact source: MP:0020998
